Organism: Pseudomonas aeruginosa PAO1
Source: Gene Ontology annotations
Aspect: biological process
Evidence codes: IEA electronic annotation

Genes annotated directly (2):
- ffh (signal recognition particle protein Ffh): involved in, IEA
- ftsY (signal recognition particle receptor FtsY): involved in, IEA

Further genes annotated to more specific terms (2):
- flhF (flagellar biosynthesis regulator FlhF)
- secY (preprotein translocase subunit SecY)

GO term: protein targeting to membrane
The process of directing proteins towards a membrane, usually using signals contained within the protein.
Identifier: GO:0006612
Synonyms: protein membrane targeting; protein-membrane targeting
Parent terms: is a protein targeting; is a establishment of protein localization to membrane
Child terms with annotated genes: cotranslational protein targeting to membrane (4)
